Organism: Homo sapiens
Source: ChEA3 tissue library, brain
Content: genes co-expressed with the factor in samples of this tissue

Co-expressed genes (300):
CCNT2, NPSR1, SNX6P1, AHCYP5, LARP1P1, FAM171B, BAG4, TAS2R18P, DDX10, BUB1B, HMGB1, CENPC, MMS22L, CEP192, CSNK1A1, RP11-727F15.14, ZNF451, RP11-508N12.3, NUSAP1, EIF4E, MPHOSPH9, ZNF91, ZNF763, ZNF644, RP3-399J4.4,
MCTP2, HMGB1P41, RP11-10L12.1, PPIP5K2, PUM2, SRSF10, LCORL, RP1-37M3.8, RP11-157L3.11, MELK, THUMPD1, ORC4, DPYSL2, CCDC82, ANKRD61, PGAM1P7, TLK1, BLOC1S6, AKR1B15, LRRC40, MARCKS, SSBP2, CHD9, TIGD1, SPATA6L,
DCLRE1C, RIMKLB, AL023806.1, ARHGAP15, PCM1, CDC42BPA, TMEM232, LDHAL6CP, AC002984.2, TMEM182, PUS7L, ASB3, RP11-74M13.4, RP11-378J18.10, FNIP1, CHORDC1, ZNF638, ANKRD36BP2, KPNA5, ANP32E, TP53BP1, ZPBP2, FRK, RDH16, CHURC1-FNTB,
ATAD5, CCDC66, PHIP, HELB, HTN1, POU5F2, LCLAT1, CRLF3, MTND5P30, SUGT1, RRM1, WDPCP, RP11-460G11.2, CYSLTR1, SULT1B1, RP11-347J14.4, XRN1, GNAI3, SRSF6, MIPOL1, CAPZA2, LRP6, ASTN2, DMTF1, ECT2,
TBL1XR1, CCDC88A, TMEM209, TMEM212, MORC4, BARD1, RGPD8, RP11-749H20.3, KANSL1L, ARID2, RP11-153M7.3, STMN1, RP11-504P24.3, CTD-2554C21.2, STXBP4, NFIA, UBXN2B, ZSCAN30, AASDH, CHD1, SBNO1, AHCYP7, OGA, ODF2L, TMEM45A,
CASP2, TBC1D8B, SHPRH, KBTBD6, EFCAB13, CTD-3233P19.8, FAM241A, CFAP69, KIF23, ANKRD10, PARPBP, PIAS1, ABCA6, RP11-274B21.13, FOXP2, TCF4, PAN3, SNRPE, ALPK1, RP11-369G6.2, ANKRD36C, KIF20B, PRDX2P3, CPLANE1, ZGRF1,
PEX1, RPAP2, MTF2, RBBP5, ZNF286A, FABP5P14, BNIP3L, RIF1, SMG1P1, EYS, CTD-2293H3.3, GPN1, PHC3, FSIP2, AP002962.1, SMG1P3, HTN3, CFAP54, SESN3, NIBAN3, ARMH4, MED13, UBR2, RLF, NEK1,
VPS13B, N4BP2L2, UGGT2, CEP78, NEDD4, UBA6, DYNAP, B4GALNT2, SRSF3, AC022182.2, AEBP2, EYA3, MSH6, NUF2, TECRL, SMG1P5, TULP4, PTEN, SPATA7, PDS5B, AHCYP2, RP11-124L9.2, FGD4, GADL1, TRIM59,
POLQ, TOB1, PPP1CB, EPPIN, TAOK1, KLHL28, ZNF780B, ZNF292, NFE2L3P1, RASEF, MTERF1, TRIM51, RP11-9J18.1, SENP6, PAFAH1B2, TOR1AIP2, POTEC, ITGB3BP, H2AC10P, ZNF519, NUP107, STON2, MMP16, NLGN4Y, SOS2,
REV3L, GPATCH2L, ZNF518B, BMS1P1, SUPT16H, ZBTB44, PAPOLA, ZCCHC7, SLC22A16, CEP350, SNRPEP9, INO80D, RP11-568G11.4, C3orf70, OR3A2, TXLNGY, NBEA, ETNK1, SLC22A25, WDCP, ZNF562, BRWD1, H2AZ1, PTBP2, CEP152,
PRKG2, DDX3X, FAT3, GGNBP1, HMMR, PMS1, PPP1R9A, ATP9B, ALG10B, ZFP82, CCNT1, NBEAL1, DNAH7, MARCHF6, CEP135, PLG, CCDC90B, MSH3, NHLRC3, C6orf62, COMMD2, SLFN12L, NLGN1, ZNF660, ZNF121,
ODR4, ADAM32, BAZ2B, RANBP17, SUB1, C5orf34, RO60, THAP10, APOL4, GRIP1, NOPCHAP1, TIA1, SPDYE16, SET, RGPD5, AHCTF1, RP11-453N18.1, BTBD8, SFT2D2, TNRC6B, STT3A, FIRRM, ZNF260, TASP1, CAPS2

Transcription factor: ZNF138 (zinc finger protein 138)
